GO term: transsulfuration
Species: Gallus gallus
Database: Gene Ontology annotations
Description: The interconversion of homocysteine and cysteine via cystathionine. In contrast with enteric bacteria and mammals, Saccharomyces cerevisiae has two transsulfuration pathways employing two separate sets of enzymes.
Identifier: GO:0019346
Synonyms: transsulphuration
Parent terms: is a homocysteine metabolic process; is a proteinogenic amino acid metabolic process
Aspect: biological process
Evidence codes: IBA biological aspect of ancestor; IEA electronic annotation

Genes annotated directly (2):
- CTH (cystathionine gamma-lyase): involved in, IEA; IBA
- MTHFD1 (methylenetetrahydrofolate dehydrogenase, cyclohydrolase and formyltetrahydrofolate synthetase 1): involved in, IEA
